# rostral part of entorhinal cortex

Organism: Homo sapiens
Source: Harmonizome dataset Allen Brain Atlas Prenatal Human Brain Tissue Gene Expression Profiles
Set type: tissue
Association: gene-tissue associations by differential expression of gene across tissues
Measurement: gene expression by microarray

High expression (1337):
GPR15LG HEXA-AS1 MT4 ZNF391 BTNL2 GPR132 DMP1 IL5 ADAT1 NDUFS5P7 SPDYA TBC1D20 PHLPP2 ZNF252P-AS1 FLJ31715 FAM170A FIRRE BMS1P4 NAIF1 DCAF4L2 SNHG17 TRIM54 NDUFS5 CACNA2D1 SPANXB1
SFTPA1 STAB2 OVOL1 PODN LIPI RDH14 C9orf152 MKX HNF4A MGC45800 ATP6V1G2 PKD1L2 PDXDC1 RHBG PGBD1 COL4A4 WDR97 SLC25A32 LOC100128416 LRRIQ4 IL4 ZNF274 LIPT2 GIPC2 LINC00470
CCDC7 ZNF471 CFAP20DC RAG1 NBEAL1 MMP23A PROM2 SDCCAG8 PFKFB2 RPS21 CYB5A RNF103 LOC100287852 NOCT CXCL5 AP1M2 KIF12 ZNF300P1 SOX30 PPM1F TTTY14 NDUFS5P2 LOC100131482 KLK12 KDF1
ASMTL-AS1 PGLYRP4 SAXO1 SPPL2C EXOSC6 RNASEL ST6GAL2 CFAP141 FAM168B KCNG3 LRRC9 NOXRED1 FABP1 SMG5 PNPLA7 IRF6 LIG3 ACTL9 C9orf163 RBMXL3 EXOC3L4 SIGLEC17P OIT3 GEMIN8P4 DGKE
DNAJC5 LOC643797 TRPS1 AGL OR10A4 CATSPERQ OPA3 LY6G6C LOC642929 APLF CYP2U1 DIS3L2 USP41P SPATA1 DUSP9 SPATA31D3 PLPP6 TARM1 STYK1 LINGO4 OR6M1 OR1S2 S100A5 RIPK4 SCN11A
PMM2 TPTE2P1 FSAF1 HAPLN2 SYCP1 RANBP6 SPANXA1 KRTAP20-1 KRTAP3-1 LOC100130815 DAB2IP PADI6 ATP12A ZDHHC21 MTCP1 KRTAP20-3 LRRC20 FOXI2 TPTE2P6 TMC1 LHFPL7 SLC45A2 OR6V1 DAGLA FAM76A
G6PC2 C6 ZNF746 OSGIN2 LINC00654 KSR1 SBSN ACSM2A MBOAT4 OR8H2 GPATCH2L CCDC163 GRIN2D XKR9 IL13 SMIM11 ZNF233 OR8H1 MSANTD2 SPATA31J1 EGF LRCH4 ALDH3B1 KRT83 NBPF7P
EXOC3-AS1 TACR1 FLG TRANK1 UCP1 FGF22 AZGP1 CEP295 ABHD12B KIAA0753 SOAT2 HOXB13 DKFZP434A062 IGSF23 MRGPRX4 ARHGAP27P1 NIPA1 CYP19A1 LOC100133315 DOP1A RBBP8NL PRDM7 SLC25A21 WRNIP1 RNF207
SLC37A3 TBX10 MST1L LOC254028 TBC1D12 GPR119 PILRA AANAT POLR1A NANOS2 FGF8 NAXD POTEA P2RY6 ASB15 TPTE MIA2 TDRG1 HPX NPY4R BLK TRIM71 WFDC11 EEF1A1P32 B4GALNT2
TBC1D28 FREM3 ST20-AS1 GJD3 CHRNA5 SSU72P1 PLBD2 FAAP24 SPANXD CDC50B SLC22A7 PDCL2 LOC100287825 DRC5 DMGDH IFNA4 GOLGA6C PI3 HAND2 CLCNKA HSPG2 ZNF548 KBTBD6 C9orf57 HYMAI
LPIN2 VHRT NKX6-3 SEBOX PGLYRP1 ARIH1 KRTAP10-2 IL25 RPS6KL1 PCDHGC3 C3orf52 CSTF3 ZNF488 AREG VN1R5 LOC441666 GALNT8 SIGLEC15 KRT35 FLJ22184 DPY19L2 LOC100289290 CYP2C8 C10orf95 SYDE1
C20orf203 ZNF486 SIGLEC6 KIR3DL3 NCR1 SETX PLCXD3 RPGRIP1L ANKRD33 COMP CYP2J2 GTF2H3 CEP164 ZNF565 PLA2G4D DYNLT2B KIR2DS4 ZNF75A CT45A1 TTC36 CDHR3 MYO1B KDM8 ARID3C ERLEC1P1
LCN8 EEF1E1 CMSS1 PRPH2 PTCRA FAM186B LINC00339 LOC392145 SPINK2 SHISA6 TAFA2 CPE KRTAP26-1 CDX1 EPN1 SCNN1D OR4A47 ACKR5 TUSC1 CRLF2 TRIM72 ZBTB14 FCRLB NANOGNB SGPP1
ZNF542P OR52W1 OR10A5 IMPG2 HELQ PAH LOC100131315 CTRC CSAG3 TRPV5 UCA1 SAP130 CD1B THBS4 PPL ASIP EVPL C1orf53 NIT2 GART ZNF596 RAP1GAP2 KCNA10 LRRC37A6P LOC100128979
GBP2 PDE4C FOXD3 OCIAD2 LOC100288560 CYP2B6 CXCR1 TBX6 SCN4A KLHL29 KLHDC10 RAD9B CFAP95 ITIH1 GPAT2 PRSS8 GNPTAB DUOX2 GDF5 TACSTD2 GNRHR2 BARX1 AMBP OR4C15 FOXI3
ZNG1F BAAT DYNAP ABHD18 RTL9 CD99P1 SLC16A10 GLIS3-AS1 CNOT9 MAS1 ACVR2A C6orf118 LYPD4 WEE2-AS1 DNASE1L3 ACSM1 HHLA2 UBE2O LOC100287728 ABCC2 RXFP3 CHRNA10 TRPC5 ATP23 MIP
EDC4 RRN3 MED26 UPK3B TAS2R41 DGCR2 LOC401052 EEIG2 SERPINB2 TYR DIXDC1 ASCL4 ZNF768 DBX1 SLC6A16 ZNF844 RNF151 OR5M8 OR10G3 SLC25A27 AFAP1-AS1 CDH12 LINS1 HYKK CYP4Z2P
LCE5A LRP12 ZNF669 RAPSN ECHDC3 DOK3 CEP83-DT GPR142 PDX1 DGKH FLJ32790 EIF2S2 SEC14L4 IFNA16 SLC36A3 LOC100288233 ETV1 PSTK ARV1 LOC100132644 DOT1L LTA TPSAB1 GPR63 IGFN1
ALKAL2 LRRC56 OR7E91P COX6C OR6X1 NDUFB1 C1QTNF8 TCN1 NMUR1 MARK1 PTGER4 TMEM125 DMRT1 DNAJC19 OR10K1 CELA2B LINC00310 OR13J1 EIF5AL1 TRIM69 CYP2A13 CD300LD-AS1 LOC100129484 NKX3-1 SLC18A1
TNFRSF10B MFSD6L RNASE2CP AP2A1 LOC646938 ARID1B CXCL6 VAT1L DNAAF1 ESM1 FAM135A CR2 PHOSPHO2 AP4E1 SLAMF1 TCP10L3 ZNF607 FLJ40288 CLIP1 TAS2R9 C11orf42 ATP4A GAGE6 SH2D2A SLC25A16
TRAPPC10 LCE1F MR1 GABRP LRP11 BPNT2 RAD21 PEX7 PAGE4 SPNS2 TUBAL3 ZNF75D PTH2 EXPH5 SRP19 GCC2 SLC25A46 CT45A6 DTWD2 CD209 ADAD2 BTBD10 TMEM239 TRPC1 SKP2
LINC01312 SLC27A2 DNAAF11 MGC39545 ADGB STARD7-AS1 LTN1 HES2 FBXO15 LOC100128364 IPPK AARD NXNL1 TTC16 ANKRD20A13P BICDL2 LINC02913 EPDR1 ATG14 CRHR2 GGT3P KANSL1L SLC25A45 RAB39B GRIA2
IL22RA2 TMEM272 FUT2 RASEF TAF4 ZBP1 NIPSNAP3B SMTNL1 SLC17A4 FAM180A GPR32 RNMT RSPH10B LAMC2 ALPK3 HSPBAP1 TPSD1 LAMP3 RAB28 AQP9 TP53TG3 WFDC12 SLITRK2 ASCL2 OPTC
ADGRF1 PMS2P2 TNFRSF25 CACNB2 ZC3H7B OR10R2 LINC00307 LOC389834 DNAI2 GABRA6 C12orf42 RIN1 KLK14 SCP2D1-AS1 NOLC1 ADCY5 LRRC75A SIRPB2 WAS ZXDA LOC400553 KRTAP21-1 KRTAP5-3 PNPLA5 AMER3
ENTR1P2 MUM1 IGFL2 KRTAP10-5 CPD PKDREJ LOC441455 PYGO1 CHTF8 IBA57 ZNF610 RAET1K RNF32 OR4X1 TAF9B PCDHB14 TCF23 LOC440895 GCSAM OR13A1 GPLD1 GAGE12J CAMP AMH NLRP6
NUTM2E NR2F1 REG3G PLEKHN1 SLC35A1 BPIFB2 OR51B5 LOC283683 FOXQ1 ZNF879 ZNF215 BICRA FCRL3 LAGE3P1 CYP1B1 OR6W1P DMRTA1 SLC44A5 OCM2 CFAP57 FAM47C AFP RGS9BP ASCC3 ZNF354A
RHOXF2 FRMD1 UBL4A SMCR8 FST OR1L6 BCL2L10 SYT8 SULT1C4 P2RY13 DHX57 LANCL2 SIPA1L1 SACK1E LOC155060 WDPCP CCDC149 CD24 LRRIQ1 CAPN12 PXT1 TNF ZNF837 SPANXA2-OT1 SSTR4
SMG1P1 TNNI1 SPESP1 FIMP1 CCDC122 NHERF2 SERF1A SLC25A47 ZNF200 OR52B6 OSCAR ATP5MC1P5 RBAK OR7D4 TNFSF11 CNTD1 LINC00602 KTN1-AS1 SLC10A1 MRGPRD FTCD FLJ38379 RPL26L1 MAGEA12 SUMO3
TTLL11 ITK QTRT2 RNF183 EVX1 AKAP14 KCNK4 PPM1L TGFA EPS8L3 C11orf40 ZNF674 GUSBP5 C1QL3 GOLGA3 GLMN KLHL33 LOC392352 EGR3 PDCD4 ERP27 MYRF-AS1 SLC30A3 SPRY1 DNAJC12
DEFB132 PRR15L TNFRSF11A ADRB3 CROCCP3 SLC25A2 TXNDC17 ZNF615 TMEM158 STARD3NL LRRC3 OLFM1 CPS1 OSMR C14orf132 OR5C1 RPRD1A C16orf96 CYB5D1 CDKN2A-AS1 DPY19L2P2 ZNF326 PXYLP1 OR4D11 ALOX15
OR10G9 LCN6 ADAMDEC1 ANAPC7 CENPL SESN3 FGD4 CYP1A2 HEPACAM2 FBF1 RHO APCS CNBD1 ARSH CCT8L2 SLC13A3 PRKCSH PRB3 BAK1 ADCY9 UNCX MST1P2 BMS1P20 HTR7P1 LINC00588
NR2F1-AS1 ZNF774 DEFA5 CYP26B1 PRSS36 JAKMIP3 LHFPL5 KCNH3 PWWP3B ZNHIT3 OR6C65 MSLNL OR2T34 NEXMIF RALGPS2 KCNQ1OT1 MAGEF1 AMN1 BCL2A1 DISC1 ESRP2 DHX34 DCUN1D2 SGTB SPINK4
PGLS C1orf94 SLC35E1 PIK3R5 BDKRB2 TMCO2 CCP110 KIAA0408 GIPR OR2AG1 RABEP1 CATSPER4 HTR6 MRPS35 TMEM61 LINC00852 TCL6 GPR50 MRGPRE ZNF781 PHF6 GZF1 LAX1 KMT2D AHR
WNT9B FOXD4 CYP2W1 TSPOAP1 RGMB ID2 ZNRF4 HSF4 ZMYND15 LINC00937 FLJ11292 IPMK NUP188 CDK5R1 PUS7L OR8B3 GPR25 LINC00421 LYZL1 ZNF862 OR8G1 RNF34 HFM1 LOC100289350 KRTAP9-4
KRTAP17-1 POLE4 ITGA2B OR5M9 LY6G5C CCDC166 TAS2R40 EOLA1-DT C15orf61 GSKIP KRT8P45 PRSS21 SERINC1 SHOC2 GAPVD1 PRMT9 TPTEP1 B3GALT6 ATRNL1 RBM41 PAQR7 DCLK3 GNB3 LOC399815 KRT74
C16orf90 CCT5 TTC39C FFAR4 KRTAP20-2 GPATCH11 OLMALINC MTNR1A DNAJB11 SEC22B GLIPR1L2 LOC644794 SIM2 EVX2 KLRF1 PRSS42P SYNGR4 C12orf71 COX7C SLITRK3 CCDC187 LRRK1 STARD6 KRTAP5-6 GRB7
ACR SKOR1 AQP10 RNF113B S1PR4 CRLF1 AIRE TLR6 TMEM150B CLDN6 OR10C1 HOXC4 SLC1A7 LMOD2 LOC400099 ACAP2 RBP2 OPRL1 CCDC185 AXDND1 RPL36A GK3 CYP2D7 ANAPC13 OR4D10
FAM13B DIO3 R3HDM2 ALOX15B TMIGD1 PRAMEF7 TSHR GRIA1 OR2C1 TGIF2LY LTB4R2 LY6E MYBPH MISP TREH MAPK8IP3 SLIRP RPUSD1 TAFA1 PBLD FRMD8 GALR1 THAP9 SPATS1 DNAJB7
PVRIG LINC00921 LMAN1L KRTAP4-1 TBCEL SMIM19 SNX18 STARD8 OR10G2 AADACL3 CELF6 TRIM63 SPACA5 TMEM182 KLHL21 ERBB3 HAP1 LATS1 TRIM55 LOC440570 APOL5 SPDEF GAPT P2RY8 ZNF417
XCR1 NOD2 PYDC1 GUCY2F NOTUM GPR152 GLP2R GGT6 CABP5 EXOC6B KDELR3 RETNLB SPIDR NPAP1 NR2F2 MATCAP2 TRIM64B BMP15 VCX2 PAEP PRDM6 RAB1B AUTS2 GTF2H2B TESMIN
OR4K2 R3HDML UBE2T MST1 RPS25 TPPP2 SIRPA KRTAP10-1 LOC390760 LRRC74BNL ZFYVE9 LINC00661 KRTAP19-8 G3BP2 C3P1 MYMK SMG1 LOC389831 SH2D7 CPB1 NPFFR1 LRG1 SLC39A14 TASOR GPR158
RSPH6A LEFTY1 KCNK5 KRTAP5-8 RAB39A CCDC181 OR1N1 GGN PSMD10 RPAP3 TCAM1P GGTLC1 VDR PLG SLC29A2 LRRTM3 TXNL4A ZFP41 PTPRU SLC35E4 CCDC34 ZBTB20-AS1 ODF1 DCLK2 PRM1
XKRY OTOP2 ENC1 AK5 C6orf141 MATN2 TAF7L CACNA1E C2CD4A P2RX2 SYNJ2 OR2S2 SRF CACNB4 MUSK UMODL1 FREM2 ZGLP1 NDUFC2 CFAP69 TMIE TEKT5 TAF1L IGSF9B ZC3H12D
GHRHR CHRNE SUMO4 C1D RPF2 CCDC69 GRIN2A LINC00670 ZNF525 SPMIP3 GJB3 MC3R XRCC5 NDUFB6 KRTAP10-7 ADGRG5 TBCA RHEX LILRA4 AIPL1 CEP290 MRPL40 DEFB123 NAB1 MAFG-AS1
SLC5A3 SLC28A3 CCNO TESC ZNF519 NTN3 KRTAP4-8 OR4D2 DEFB118 PPP3CB HCRTR1 MUC3B ERMARD NDUFA5 HTR4 SNHG7 TMEM51-AS1 ADAMTS3 FBXO4 LRTM2 TIGD1 FADS6 HOXD11 CPT1B PPIAP26
COL27A1 KLHL35 RNASE13 PUS7 OR5V1 SUSD6 LOC441228 ZNF185 ZNF318 AASDH ZBTB37 RNASE7 LIME1 ZFP57 CIMAP1D RPAIN SPI1 LRRC15 FCRL5 TLL1 MGC34800 VTCN1 FAM25C LCE4A HDAC10
CYP4Z1 COMMD8 MEPE SLC51B OR10H1 CLLU1-AS1 KRTAP10-12 FOXJ3 LOC729652 MARCHF7 RAD18 MYRFL CR1 NELFA ARHGEF38 ZNF598 LBX2 GGT2P COL23A1 RAPH1 CIMIP7 DCHS2 DNAH12 SPATA6L TAF9
MED13L HTR1D ZNF280B H4C2 GUCA2A ZFP37 CNR2 ARHGAP39 TIGD7 TTC32 CDC42BPB TAS2R19 ZNF841 IER3 KRTAP15-1 HSD17B3 OR6C76 AGPS MTRR AGGF1 CFAP206 MBD4 IL27 FOXR2 GDE1
C1S FLJ36848 KCNG1 LOC646870 NCAM1 SCG5 TRGV5 SLC23A3 C8orf48 HMGXB4 PEX1 IL12B CCDC70 ACYP1 EIF2B3 UPF3B PDIK1L DLEC1 CEP19 STRN HLA-DQB2 SOCS3 OR51D1 SLC8A3 SLC4A5
MRPS11 OPN4 MX2 RAX2 ANKRD10 SH2D4B CD200R1 DEFB114 NOS1AP LBX2-AS1 DUSP21 KRTAP23-1 DICER1-AS1 GABRB2 MEF2D GPX5 ZNF329 HAGLR DNAH3 C10orf53 NRG3 SPATA2L CELA3A KIF18B FLJ13744
GPATCH2 NUDT18 ZNF711 KRTAP4-5 MEIG1 TCF20 ABRA GNG2 KLHL26 TDO2 COG3 PRAC1 FSCN3 BCAT1 SPON1 ICAM4 ZNF534 GABRR1 YPLR6490 MYH7B COL28A1 VPS29 LGALS7 LGR4 NFKBID
NLRP8 EPN3 CHLSN GDNF LOC284412 SH3RF3-AS1 SBF1P1 TRAF3 KRTCAP3 KRTAP5-7 ABCA17P KLHL2 CGA PIP5K1P1 OR52A1 PDE6G ARHGAP27 OR3A3 ZNG1A CADM4 KIAA1614 OPRM1 APC RNF144A SLC35E3
LOXL4 SLC17A9 GH2 FAM228A ANKRD65 NR5A2 SEMG2 VWA3A WFDC3 ZNF257 WIF1 SPART-AS1 FFAR1 TBC1D8B POLR1F KIF9 LINC00942 OR51Q1 FA2H C6orf58 MYEOV ZFP14 C20orf181 GORASP1 WASH7P
OGN RUBCN GPM6A NFIC LINC01260 GABPB1-AS1 ZBED4 KCNK15 FOXR1 MOGAT3 KRTAP25-1 CFAP47

Low expression (277):
LURAP1, RBM42, TECTA, CS, CAPS, SAG, ENG, WWC3, FLJ42393, CAVIN2, GALNTL5, POPDC2, MUSTN1, STRIP2, CFHR5, KDELR1, NR6A1, SACK1D, BEST1, PTPRQ, RFC1, P2RY14, METAP1D, MRE11, ABCB11,
UAP1L1, G3BP1, SFTA3, AHSP, TBX18, LYPD6, ELF2, FBXO30, FGFBP2, IGFBP1, TGFB1, SNAI2, PTGDR2, LRRFIP2, NCF2, RRN3P2, AGMO, HYI, WNK1, MLLT10, FHL5, PLIN2, IFIT3, STC2, TAF13,
LRMDA, IDE, FAM225A, SIGLEC7, KIF13A, FLNA, CFAP44, SLC15A2, TBX1, FUBP3, WDR4, VWF, KCNJ1, PARD3, LMAN1, FOXF2, PML, LINC01547, FAM199X, IRF2, MTAP, CNST, HLA-L, ZCCHC14, MAP3K8,
NPFF, SYNE3, AGA, DHX16, BST1, SELENOV, RSRC1, UNC5B, HIPK4, ABCA6, LOC440084, FLVCR2, MEOX2, PDE10A, BTD, EML3, CALHM5, SLC4A2, MROH3P, RBPMS, CCDC81, DDX3Y, NF1, MYOT, COLEC11,
CBLN1, CRTC3, TRPC2, DDHD2, DIDO1, NGLY1, TMPRSS5, FBH1, ADORA2A, LOC341378, TARP, SPTA1, CCDC192, ESAM, CLEC18A, FSCN1, FNIP1, SCYL2, LOC100131532, METTL16, RABEP2, IGFBP4, SLC25A3, SUPT3H, E2F7,
ZNF112, CFI, CIBAR2, LOC100132831, HAUS8, CYP4F11, ARHGAP5, CLIC3, ALPK2, ZNF740, LOC729088, LDLRAD3, RABGEF1, AWAT2, CD1C, LRP6, POLR2C, LINC01346, TCEA1, POMT2, PNLDC1, ZNF641, TRPM4, TNIP2, RBP7,
WIPF1, HGSNAT, ZNF484, H1-4, TMC2, SNAP23, EFHB, COL6A1, CTSK, MYL12A, SRARP, ALDH8A1, MCAM, FAM114A1, MIX23, LRRC37A4P, AGO2, AGXT2, WNK2, CLTCL1, FTCDNL1, FAM177B, COBLL1, NSD1, NEBL,
YBX3, CCDC89, PRKAR1B, RILP, ADAM17, ITLN1, CCDC174, WASHC4, GRID2IP, DNASE2B, ZFP91, DCTD, GCNA, SIGLEC11, SYCP3, EBF1, GHDC, DYNLT5, CNOT12, PRSS27, ARHGEF35, CCDC80, OAZ2, CIMIP2B, LGALS4,
KIF4A, TPCN1, GAB3, ZNF747, SMAD5, LINC00938, KDM3B, HADHA, SLC25A38, SIX3, PIAS2, MEI1, LOC388242, LASP1, ZC3H7A, DHTKD1, EPS8, AFAP1L1, DNAJC16, SPATA42, GSDMD, NIPSNAP2, C1RL, LHFPL1, SRGAP3,
CEP112, CA9, MDM4, UBTD1, CLDN8, CARD18, IGFBP7, TAGLN, PPP4R3B, USP44, MORC4, NADSYN1, CFAP58, GPR143, REXO2, CALCR, RCN3, AKT2, HDAC6, TUBB1, ZNF764, DMBX1, ECM1, CHSY1, GIMAP5,
GNE, DDX59, FNDC1, ROBO4, DYDC1, EDN1, PREX2, NR1I2, AKNAD1, RNF168, HCG26, STK3, DLX6, PRICKLE1, VEGFD, CYYR1, RBM8A, PDCD4-AS1, CDYL2, MTRF1, CPNE1, NOSTRIN, SSH1, LOC256374, PCDHB16,
STX17, ZCWPW1
